Relations of Homo sapiens APH1A in MSigDB transcription factor motif sets, through Pathway Commons

APH1A has its expression controlled by E2F1; E2F4; EBF2; ETV4; KAT2B; MIF; RB1; SMAD4; SP1; SP3; SPZ1; STAT5A; TFDP1; TFDP2; ZBTB14.